Organism: Xenopus tropicalis
Source: Gene Ontology annotations
Aspect: cellular component
Evidence codes: IBA biological aspect of ancestor

Genes annotated directly (1):
- abcg5 (ATP binding cassette subfamily G member 5): part of, IBA

GO term: ATP-binding cassette (ABC) transporter complex
A complex for the transport of metabolites into and out of the cell, typically comprised of four domains; two membrane-associated domains and two ATP-binding domains at the intracellular face of the membrane, that form a central pore through the plasma membrane. Each of the four core domains may be encoded as a separate polypeptide or the domains can be fused in any one of a number of ways into multidomain polypeptides. In Bacteria and Archaebacteria, ABC transporters also include substrate binding proteins to bind substrate external to the cytoplasm and deliver it to the transporter.
Identifier: GO:0043190
Parent terms: is a ATPase dependent transmembrane transport complex; is a plasma membrane protein complex
